response to X-ray
Mus musculus, Gene Ontology annotations

Any process that results in a change in state or activity of a cell or an organism (in terms of movement, secretion, enzyme production, gene expression, etc.) as a result of X-ray radiation. An X-ray is a form of electromagnetic radiation with a wavelength in the range of 10 nanometers to 100 picometers (corresponding to frequencies in the range 30 PHz to 3 EHz).

Identifier: GO:0010165
Synonyms: response to X-ray radiation stimulus
Parent terms: is a response to ionizing radiation
Child terms with annotated genes: cellular response to X-ray (10)
Aspect: biological process
Evidence codes: IBA biological aspect of ancestor; IDA direct assay; IEA electronic annotation; IMP mutant phenotype; ISO sequence orthology; ISS sequence or structural similarity

Genes annotated directly (19):
- Brca2 (breast cancer 2, early onset): acts upstream of or within, IMP PMID:16859999; IMP PMID:9398843; IMP PMID:9660919
- Xrra1 (X-ray radiation resistance associated 1): involved in, ISS; ISO
- Blm (Bloom syndrome, RecQ like helicase): involved in, ISO
- Lcn10 (lipocalin 10): acts upstream of or within, IMP PMID:35757735
- Casp3 (caspase 3): involved in, IEA
- Trp53 (transformation related protein 53): acts upstream of or within, IDA PMID:11884608; IMP PMID:22821713 | involved in, ISO; IEA
- Lrp2 (low density lipoprotein receptor-related protein 2): involved in, ISO
- Pmaip1 (phorbol-12-myristate-13-acetate-induced protein 1): acts upstream of or within, IMP PMID:12952892
- Lig4 (ligase IV, DNA, ATP-dependent): involved in, IEA; ISO
- Msh2 (mutS homolog 2): acts upstream of or within, IMP PMID:12687013
- Kars1 (lysyl-tRNA synthetase 1): involved in, ISO; IEA
- Ercc6 (excision repair cross-complementing rodent repair deficiency, complementation group 6): acts upstream of or within, IMP PMID:15979950; IMP PMID:17145777
- Ercc1 (excision repair cross-complementing rodent repair deficiency, complementation group 1): acts upstream of or within, IMP PMID:15979950
- Xrcc4 (X-ray repair complementing 4): acts upstream of or within, IMP PMID:9875844 | involved in, IBA; IEA; ISO
- Brcc3 (BRCA1/BRCA2-containing complex, subunit 3): acts upstream of or within, ISO
- Xrcc2 (X-ray repair complementing 2): acts upstream of or within, IMP PMID:15979950
- Ercc8 (excision repaiross-complementing rodent repair deficiency, complementation group 8): acts upstream of or within, IMP PMID:17145777
- Rad51 (RAD51 recombinase): involved in, IEA
- Ccnd1 (cyclin D1): involved in, IEA

Further genes annotated to more specific terms (10):
- Atm (ataxia telangiectasia mutated)
- Ccnd2 (cyclin D2)
- Lcn2 (lipocalin 2)
- Nipbl (NIPBL cohesin loading factor)
- Nucks1 (nuclear casein kinase and cyclin-dependent kinase substrate 1)
- Prap1 (proline-rich acidic protein 1)
- Sfrp1 (secreted frizzled-related protein 1)
- Sfrp2 (secreted frizzled-related protein 2)
- Xrcc5 (X-ray repair complementing 5)
- Xrcc6 (X-ray repair cross complementing 6)
